Disease: Bowen's Disease
Species: Homo sapiens
Database: DisGeNET, all sources
UMLS: C0006079
Class: Neoplastic Process

Score 0.3 or more (4):
- CCND1 (cyclin D1)
- NRF1 (nuclear respiratory factor 1)
- TFAM (transcription factor A, mitochondrial)
- PPARGC1A (PPARG coactivator 1 alpha)

Score below 0.1, mostly text-mined (56):
- TP53 (tumor protein p53)
- CDKN1A (cyclin dependent kinase inhibitor 1A)
- CDKN2A (cyclin dependent kinase inhibitor 2A)
- H3P10 (H3 histone pseudogene 10)
- KRT1 (keratin 1)
- PCNA (proliferating cell nuclear antigen)
- SLC12A9 (solute carrier family 12 member 9)
- PLIN2 (perilipin 2)
- AHR (aryl hydrocarbon receptor)
- APOA1 (apolipoprotein A1)
- APOE (apolipoprotein E)
- AQP3 (aquaporin 3 (Gill blood group))
- BCL2 (BCL2 apoptosis regulator)
- CD40 (CD40 molecule)
- CD40LG (CD40 ligand)
- CD44 (CD44 molecule (IN blood group))
- COL17A1 (collagen type XVII alpha 1 chain)
- ATF2 (activating transcription factor 2)
- CSK (C-terminal Src kinase)
- DSG3 (desmoglein 3)
- EGF (epidermal growth factor)
- FGFR3 (fibroblast growth factor receptor 3)
- HSPA4 (heat shock protein family A (Hsp70) member 4)
- IL10 (interleukin 10)
- ITGB4 (integrin subunit beta 4)
- IVL (involucrin)
- KRT10 (keratin 10)
- KRT19 (keratin 19)
- LAMC2 (laminin subunit gamma 2)
- MAL (mal, T cell differentiation protein (MAL blood group))
- MCM2 (minichromosome maintenance complex component 2)
- MKI67 (marker of proliferation Ki-67)
- MMP7 (matrix metallopeptidase 7)
- MMP10 (matrix metallopeptidase 10)
- MMP12 (matrix metallopeptidase 12)
- MMP13 (matrix metallopeptidase 13)
- MRC1 (mannose receptor C-type 1)
- MMUT (methylmalonyl-CoA mutase)
- NOTCH1 (notch receptor 1)
- OVOL1 (ovo like transcriptional repressor 1)
- PIK3CA (phosphatidylinositol-4,5-bisphosphate 3-kinase catalytic subunit alpha)
- PLD2 (phospholipase D2)
- MAPK1 (mitogen-activated protein kinase 1)
- MAPK3 (mitogen-activated protein kinase 3)
- S100A4 (S100 calcium binding protein A4)
- STAT3 (signal transducer and activator of transcription 3)
- TLR4 (toll like receptor 4)
- PTTG1 (PTTG1 regulator of sister chromatid separation, securin)
- KLF4 (KLF transcription factor 4)
- SIRT1 (sirtuin 1)
- HIPK2 (homeodomain interacting protein kinase 2)
- FOXP3 (forkhead box P3)
- RMDN3 (regulator of microtubule dynamics 3)
- MIB1 (MIB E3 ubiquitin protein ligase 1)
- OVOL2 (ovo like zinc finger 2)
- BCC2 (Basal cell carcinoma, susceptibility to, 2)
